Organism: Homo sapiens
Source: CellMarker 2.0
Tissue: Small intestine
Condition: normal

Marker genes (57):
- MADCAM1 (mucosal vascular addressin cell adhesion molecule 1): single-cell sequencing (PMID 29802404)
- APCDD1 (APC down-regulated 1): single-cell sequencing (PMID 29802404)
- GFRA2 (GDNF family receptor alpha 2): single-cell sequencing (PMID 29802404)
- BEND4 (BEN domain containing 4): single-cell sequencing (PMID 29802404)
- ZBBX (zinc finger B-box domain containing): single-cell sequencing (PMID 29802404)
- PCDH8 (protocadherin 8): single-cell sequencing (PMID 29802404)
- TRIM62 (tripartite motif containing 62): single-cell sequencing (PMID 29802404)
- TOE1 (target of EGR1, exonuclease): single-cell sequencing (PMID 29802404)
- FBXL7 (F-box and leucine rich repeat protein 7): single-cell sequencing (PMID 29802404)
- FAM162B (family with sequence similarity 162 member B): single-cell sequencing (PMID 29802404)
- LINC02910 (long intergenic non-protein coding RNA 2910): reported as C20orf197; single-cell sequencing (PMID 29802404)
- LOX (lysyl oxidase): single-cell sequencing (PMID 29802404)
- ZNF503-AS1 (ZNF503 antisense RNA 1): single-cell sequencing (PMID 29802404)
- ITIH4-AS1 (ITIH4 antisense RNA 1): single-cell sequencing (PMID 29802404)
- SH3GL1P1 (SH3 domain containing GRB2 like 1, endophilin A2 pseudogene 1): single-cell sequencing (PMID 29802404)
- LSAMP-AS1 (LSAMP antisense RNA 1): single-cell sequencing (PMID 29802404)
- ARMH4 (armadillo like helical domain containing 4): reported as C14orf37; single-cell sequencing (PMID 29802404)
- SHISA3 (shisa family member 3): single-cell sequencing (PMID 29802404)
- ELANE (elastase, neutrophil expressed): single-cell sequencing (PMID 29802404)
- SACS (sacsin molecular chaperone): single-cell sequencing (PMID 29802404)
- RHBDD1 (rhomboid domain containing 1): single-cell sequencing (PMID 29802404)
- AOX1 (aldehyde oxidase 1): single-cell sequencing (PMID 29802404)
- NTF3 (neurotrophin 3): single-cell sequencing (PMID 29802404)
- MSC (musculin): single-cell sequencing (PMID 29802404)
- LINC02208 (long independently transcribed non-coding RNA 2208): reported as HRAT56; single-cell sequencing (PMID 29802404)
- ISLR (immunoglobulin superfamily containing leucine rich repeat): single-cell sequencing (PMID 29802404)
- PRDM14 (PR/SET domain 14): single-cell sequencing (PMID 29802404)
- POMGNT2 (protein O-linked mannose N-acetylglucosaminyltransferase 2 (beta 1,4-)): single-cell sequencing (PMID 29802404)
- AKR1D1 (aldo-keto reductase family 1 member D1): single-cell sequencing (PMID 29802404)
- RASA1 (RAS p21 protein activator 1): single-cell sequencing (PMID 29802404)
- KCNAB1-AS1 (KCNAB1 antisense RNA 1): single-cell sequencing (PMID 29802404)
- TRIQK (triple QxxK/R motif containing): single-cell sequencing (PMID 29802404)
- TTLL3 (tubulin tyrosine ligase like 3): single-cell sequencing (PMID 29802404)
- RFX3-DT (RFX3 divergent transcript): reported as RFX3-AS1; single-cell sequencing (PMID 29802404)
- ZNF608 (zinc finger protein 608): single-cell sequencing (PMID 29802404)
- ARSI (arylsulfatase family member I): single-cell sequencing (PMID 29802404)
- RTL5 (retrotransposon Gag like 5): reported as RGAG4; single-cell sequencing (PMID 29802404)
- PPP1R18 (protein phosphatase 1 regulatory subunit 18): single-cell sequencing (PMID 29802404)
- HOXC11 (homeobox C11): single-cell sequencing (PMID 29802404)
- NANOS1 (nanos C2HC-type zinc finger 1): single-cell sequencing (PMID 29802404)
- SLC36A4 (solute carrier family 36 member 4): single-cell sequencing (PMID 29802404)
- ACSM1 (acyl-CoA synthetase medium chain family member 1): single-cell sequencing (PMID 29802404)
- WHAMMP3 (WHAMM pseudogene 3): single-cell sequencing (PMID 29802404)
- CPA1 (carboxypeptidase A1): single-cell sequencing (PMID 29802404)
- METTL1 (methyltransferase 1, tRNA methylguanosine): single-cell sequencing (PMID 29802404)
- ASB8 (ankyrin repeat and SOCS box containing 8): single-cell sequencing (PMID 29802404)
- TRPC3 (transient receptor potential cation channel subfamily C member 3): single-cell sequencing (PMID 29802404)
- CHMP1B2P (charged multivesicular body protein 1B2, pseudogene): single-cell sequencing (PMID 29802404)
- SCP2D1-AS1 (SCP2D1 antisense RNA 1): reported as C20orf78; single-cell sequencing (PMID 29802404)
- P4HA2-AS1 (P4HA2 antisense RNA 1): single-cell sequencing (PMID 29802404)
- C1QTNF3 (C1q and TNF related 3): single-cell sequencing (PMID 29802404)
- MEI4 (meiotic double-stranded break formation protein 4): single-cell sequencing (PMID 29802404)
- CPZ (carboxypeptidase Z): single-cell sequencing (PMID 29802404)
- DPT (dermatopontin): single-cell sequencing (PMID 29802404)
- RPL23AP82 (ribosomal protein L23a pseudogene 82): single-cell sequencing (PMID 29802404)
- ACBD4 (acyl-CoA binding domain containing 4): single-cell sequencing (PMID 29802404)
- PLSCR5 (phospholipid scramblase family member 5): single-cell sequencing (PMID 29802404)

Cell type: Enteroendocrine cell, Small intestine
Cell Ontology: CL:0000164
Papers: Tracing the temporal-spatial transcriptome landscapes of the human fetal digestive tract using single-cell RNA-sequencing. Nature cell biology 2018 (PMID 29802404)
